Organism: Mus musculus
Source: miEAA, GO Annotations indirect mature

microRNAs (333):
mmu-miR-376c-3p, mmu-miR-3069-3p, mmu-miR-499-5p, mmu-miR-758-3p, mmu-miR-101b-3p, mmu-miR-363-3p, mmu-miR-181b-5p, mmu-miR-128-3p, mmu-miR-339-5p, mmu-miR-30c-5p, mmu-miR-199a-5p, mmu-miR-124-3p, mmu-miR-1192, mmu-miR-5126, mmu-miR-362-3p, mmu-miR-19b-3p, mmu-miR-5098, mmu-miR-3969, mmu-miR-350-3p, mmu-miR-138-5p, mmu-miR-3095-3p, mmu-miR-470-5p, mmu-miR-122-5p, mmu-miR-3085-3p, mmu-miR-294-3p,
mmu-miR-140-5p, mmu-miR-1894-5p, mmu-miR-190a-5p, mmu-miR-26a-5p, mmu-miR-218-5p, mmu-miR-335-5p, mmu-miR-7b-5p, mmu-miR-17-3p, mmu-miR-5119, mmu-miR-20a-5p, mmu-miR-465a-3p, mmu-miR-16-5p, mmu-miR-98-5p, mmu-miR-465c-3p, mmu-miR-669f-3p, mmu-miR-421-3p, mmu-miR-152-3p, mmu-miR-2136, mmu-miR-3082-5p, mmu-miR-10a-3p, mmu-miR-466p-3p, mmu-miR-29b-2-5p, mmu-miR-721, mmu-miR-10b-5p, mmu-miR-466n-5p,
mmu-miR-1912-3p, mmu-miR-302d-3p, mmu-miR-26a-1-3p, mmu-miR-27a-5p, mmu-miR-582-5p, mmu-miR-224-5p, mmu-miR-107-3p, mmu-miR-669b-5p, mmu-miR-5101, mmu-miR-20b-5p, mmu-miR-574-5p, mmu-miR-351-5p, mmu-miR-378a-3p, mmu-miR-493-3p, mmu-miR-466f-3p, mmu-miR-539-5p, mmu-miR-1928, mmu-miR-466m-3p, mmu-miR-380-3p, mmu-miR-370-3p, mmu-miR-24-2-5p, mmu-miR-219a-5p, mmu-miR-3108-5p, mmu-miR-292a-5p, mmu-miR-140-3p,
mmu-miR-23b-3p, mmu-miR-185-5p, mmu-miR-223-3p, mmu-miR-5135, mmu-miR-126a-5p, mmu-miR-342-3p, mmu-miR-326-3p, mmu-miR-106b-5p, mmu-miR-345-3p, mmu-miR-497b, mmu-miR-3473c, mmu-miR-669c-5p, mmu-miR-1197-3p, mmu-miR-3064-5p, mmu-miR-3090-5p, mmu-miR-669o-3p, mmu-miR-3112-5p, mmu-miR-327, mmu-miR-10a-5p, mmu-miR-3068-5p, mmu-miR-511-3p, mmu-miR-384-5p, mmu-miR-202-3p, mmu-miR-717, mmu-miR-200a-3p,
mmu-miR-1929-5p, mmu-miR-466q, mmu-miR-137-3p, mmu-miR-132-3p, mmu-miR-295-3p, mmu-miR-105, mmu-miR-203-5p, mmu-miR-875-5p, mmu-miR-1941-5p, mmu-miR-27a-3p, mmu-miR-125b-2-3p, mmu-miR-3089-5p, mmu-miR-134-5p, mmu-miR-466n-3p, mmu-miR-201-5p, mmu-miR-331-5p, mmu-miR-346-3p, mmu-miR-29b-3p, mmu-miR-692, mmu-miR-92a-2-5p, mmu-miR-466j, mmu-miR-374b-5p, mmu-miR-3470b, mmu-miR-511-5p, mmu-miR-17-5p,
mmu-miR-34a-5p, mmu-miR-142a-3p, mmu-miR-133a-3p, mmu-miR-296-3p, mmu-miR-381-3p, mmu-miR-3076-5p, mmu-miR-324-5p, mmu-miR-23a-3p, mmu-miR-466d-5p, mmu-miR-1195, mmu-miR-466i-3p, mmu-miR-145a-5p, mmu-miR-7a-5p, mmu-miR-467g, mmu-miR-200b-3p, mmu-miR-31-5p, mmu-miR-1b-5p, mmu-miR-148a-3p, mmu-miR-434-3p, mmu-miR-1969, mmu-miR-449a-5p, mmu-miR-290a-5p, mmu-miR-687, mmu-miR-466b-3p, mmu-miR-320-3p,
mmu-miR-451a, mmu-miR-3102-3p, mmu-miR-3090-3p, mmu-miR-1949, mmu-miR-3057-3p, mmu-miR-466i-5p, mmu-miR-466d-3p, mmu-miR-27b-3p, mmu-miR-92a-3p, mmu-miR-133b-3p, mmu-miR-217-5p, mmu-miR-509-5p, mmu-miR-343, mmu-miR-150-5p, mmu-miR-680, mmu-miR-25-3p, mmu-miR-204-5p, mmu-miR-466c-3p, mmu-miR-129-5p, mmu-miR-5113, mmu-miR-182-5p, mmu-miR-675-3p, mmu-miR-665-3p, mmu-miR-297a-5p, mmu-miR-3093-5p,
mmu-miR-200c-3p, mmu-miR-378b, mmu-miR-713, mmu-miR-384-3p, mmu-miR-96-3p, mmu-miR-544-5p, mmu-miR-329-3p, mmu-miR-3086-5p, mmu-miR-146b-5p, mmu-miR-106a-5p, mmu-miR-532-5p, mmu-miR-93-5p, mmu-miR-669a-3p, mmu-miR-706, mmu-miR-124-5p, mmu-miR-466a-3p, mmu-miR-30a-5p, mmu-miR-1199-5p, mmu-miR-669a-3-3p, mmu-miR-669m-5p, mmu-let-7b-5p, mmu-miR-466m-5p, mmu-miR-599, mmu-miR-1953, mmu-miR-18a-5p,
mmu-miR-130a-3p, mmu-miR-690, mmu-miR-1897-5p, mmu-miR-1936, mmu-miR-362-5p, mmu-miR-3057-5p, mmu-miR-425-5p, mmu-miR-875-3p, mmu-miR-301b-3p, mmu-miR-494-3p, mmu-miR-3087-3p, mmu-miR-19a-3p, mmu-miR-216a-5p, mmu-miR-344e-3p, mmu-miR-126a-3p, mmu-miR-222-3p, mmu-miR-144-3p, mmu-miR-129-2-3p, mmu-miR-211-5p, mmu-miR-34a-3p, mmu-miR-3065-5p, mmu-miR-34b-5p, mmu-miR-205-5p, mmu-miR-421-5p, mmu-miR-410-3p,
mmu-miR-376b-3p, mmu-miR-673-5p, mmu-miR-221-3p, mmu-miR-466k, mmu-miR-1264-3p, mmu-miR-712-5p, mmu-miR-3100-5p, mmu-miR-141-3p, mmu-miR-465b-3p, mmu-miR-298-5p, mmu-miR-22-3p, mmu-miR-743a-3p, mmu-miR-125a-5p, mmu-miR-377-3p, mmu-miR-335-3p, mmu-miR-450b-3p, mmu-miR-24-3p, mmu-miR-3473d, mmu-miR-206-3p, mmu-miR-29c-3p, mmu-miR-199a-3p, mmu-miR-1933-3p, mmu-miR-1194, mmu-miR-804, mmu-miR-340-5p,
mmu-miR-344d-3p, mmu-miR-210-3p, mmu-miR-125b-5p, mmu-miR-155-5p, mmu-miR-592-5p, mmu-miR-195a-5p, mmu-miR-375-3p, mmu-miR-467f, mmu-miR-130b-3p, mmu-miR-29a-3p, mmu-miR-503-5p, mmu-miR-125b-1-3p, mmu-miR-495-3p, mmu-miR-146a-5p, mmu-miR-669m-3p, mmu-miR-466o-3p, mmu-miR-1187, mmu-miR-135a-5p, mmu-miR-301a-3p, mmu-miR-466h-5p, mmu-miR-30e-5p, mmu-miR-129-1-3p, mmu-miR-342-5p, mmu-miR-34c-5p, mmu-miR-674-5p,
mmu-miR-541-5p, mmu-miR-344-3p, mmu-miR-149-5p, mmu-miR-136-5p, mmu-miR-669n, mmu-miR-466a-5p, mmu-miR-3097-3p, mmu-miR-3097-5p, mmu-miR-145b, mmu-miR-139-5p, mmu-miR-344c-3p, mmu-miR-466e-3p, mmu-miR-539-3p, mmu-miR-466e-5p, mmu-miR-1894-3p, mmu-miR-1970, mmu-miR-9-5p, mmu-miR-30d-5p, mmu-miR-1a-3p, mmu-miR-214-3p, mmu-miR-1943-5p, mmu-miR-30b-5p, mmu-miR-291a-3p, mmu-miR-501-5p, mmu-miR-291b-3p,
mmu-miR-669d-5p, mmu-miR-653-5p, mmu-miR-181a-5p, mmu-miR-29b-1-5p, mmu-miR-297b-3p, mmu-miR-148b-3p, mmu-miR-709, mmu-miR-743b-3p, mmu-miR-15a-5p, mmu-miR-694, mmu-miR-3094-5p, mmu-miR-3076-3p, mmu-miR-142a-5p, mmu-miR-669c-3p, mmu-miR-23b-5p, mmu-miR-466p-5p, mmu-miR-490-5p, mmu-miR-18b-5p, mmu-miR-101a-3p, mmu-miR-1198-5p, mmu-miR-742-3p, mmu-miR-202-5p, mmu-miR-466l-5p, mmu-miR-2861, mmu-miR-21a-5p,
mmu-miR-297b-5p, mmu-miR-146a-3p, mmu-miR-203-3p, mmu-let-7c-5p, mmu-miR-324-3p, mmu-miR-297c-5p, mmu-miR-466l-3p, mmu-miR-1964-5p

microRNA set: negative regulation of gene expression (GO:0010629)
